# thyroid hormone metabolism, abnormal, 2

Organism: Homo sapiens
Source: GenCC gene-disease validity submissions

Genes (1):
- DIO1 (iodothyronine deiodinase 1): moderate (autosomal dominant, PanelApp Australia)

Identifier: MONDO:0030839
